# LB1047-RCC

Organism: Homo sapiens
Source: Harmonizome dataset COSMIC Cell Line Gene Mutation Profiles
Set type: cell line
Association: gene-cell line associations by mutation of gene in cell line
Measurement: gene mutation by data aggregation

Genes (117):
ACOX3, ADAMTS12, ADAMTSL3, ADAT1, AKAP9, AMN1, ANKRD36, ARHGAP30, ARID2, ATP2C1, ATRIP, BANK1, BCAS3, BHMT, BRCA2, CAPS2, CATSPERB, CCDC13, CCDC78, CD69, CES4A, CGNL1, CHSY3, CLEC16A, CMYA5,
CNTN3, CPO, CPS1, CRYBG3, CSMD1, CSMD3, CTH, DHX30, DOCK10, DOP1B, DPP10, EIF6, ENOSF1, ERN1, FANCM, FGD6, FLNC, FRG1, FRMD3, FRYL, GLYR1, GNAS, GNE, GSTCD, HBD,
HDHD3, HIVEP1, HLA-DOA, IMMP1L, INPP4A, INPP5F, KCNK15, KIF2B, KMT2C, KRT14, KRT6B, LINGO1, LRRC37B, LUZP1, LZTS1, MIER3, MTMR6, NF2, NLRP4, NPC1, NTHL1, NXPH3, PBRM1, PDE3A, PDE6C,
PIGS, PITPNM2, PKNOX1, PLB1, PLEKHA3, POGLUT2, POLR3A, PRKCQ, PRPF6, PRSS38, QPRT, QRICH2, RNF123, ROCK2, SAMD15, SCRIB, SEPTIN7P9, SLC17A7, SLC6A1, SLC7A13, SMG1, SRCIN1, SSBP2, STAB1, TAF6,
TENM2, TEX15, TNN, TRPV5, ULK2, USP41P, VCPIP1, VEPH1, VSIG10, VWA8, ZC3H12B, ZC3H7A, ZCRB1, ZNF224, ZNF300, ZNF778, ZNF93
